# protein activity: decreased (amphotericin B)

Organism: Saccharomyces cerevisiae S288C
Source: Saccharomyces Genome Database phenotype annotations

Genes whose perturbation gives this phenotype (1):
- TLD1 (triglyceride-associated lipolysis regulator TLD1): null, classical genetics, 56.2% decrease in GPx activity relative to wt cells after treatment with AmB PMID:32295440; null, classical genetics, 63.9% decrease in CAT activity relative to wt cells after treatment with AmB PMID:32295440; null, classical genetics, 71% decrease in SOD activity relative to wt cells after treatment with AmB PMID:32295440

Parent terms: is a protein activity: decreased
